# ZNF721 (zinc finger protein 721)

Organism: Homo sapiens
Source: ChEA3 tissue library, upper GI
Content: genes co-expressed with the factor in samples of this tissue

Co-expressed genes (300):
RP11-307O1.1, PI4KAP2, KLHL29, RP11-216N21.2, UGT1A10, POTEB3, RP11-420H19.3, AC005086.1, CELA2A, RP11-241F15.10, CERT1, RPS4XP23, RPL7P60, CFAP144P1, CHKB, RPS20P24, RP11-306I1.1, AC012671.2, ZNF682, PPIAL4A, FAM153A, SLC35E2B, RP11-404O13.4, TNFRSF25, RPS10P20,
ABCC6P2, RP3-347M6.1, BTG3P1, PLCH1, UBA52P5, SAP25, TRHDE, RPL34P17, RP5-1174J21.2, RPS23P10, ARHGAP30, FCRL1, HEMK1, ANAPC4, RP11-318K12.1, NUBPL, UBA52P6, RP11-729L2.2, RPL34, ELF1, C11orf98, RP11-42D20.1, FAM120B, PLA2G4B, DNM1P46,
MLH3, RPL12P39, CACNA2D3, POLR3G, UBBP1, NPM1P5, FAM238B, RP11-452J6.2, ZSCAN18, C19orf25, CRYBB3, RP11-268I9.1, RP11-687F6.4, VDAC1P8, IRF5P1, IBTK, RP11-520B13.8, PRSS54, LY6G6D, RP11-809N8.5, ATG4B, GORAB, LRRC37A7P, GCFC2, ADAMTSL5,
SNX18P8, ILDR1, AP000275.65, BAZ2B, MTCO2P11, SLTM, PCDHGB9P, RTCA, DPEP1, PGM5P2, CBX3P3, TSC22D2, FRG1JP, ARID2, MYO16, WSB1, JRKL, AC107081.1, RHOJ, PSD3, VPS36, MIER2, MTREX, HINFP, PBX1,
AL358852.1, RPL18AP3, KIAA0319L, TERF1, ATP6AP1L, CYP2W1, AC010677.5, C17orf107, RP11-203I2.2, HSD17B3, MOG, AUTS2, CTD-2514C3.1, JMJD6, RP11-299L17.1, PNN, GLUD1P2, TRPV4, ZNF114, CRIPAK, BRIP1, SEPTIN14P19, RP11-710M11.1, DALRD3, ELF2,
RPL12P17, THOC6, C2CD2L, RFX1, ZNF391, EPS15P1, CCDC200, TUBB8, POFUT4, AEBP2, RNF139, TNNT3, UBA52P3, ICE2, CYB561D2, COX16, RBM27, GEMIN7, PTPDC1, RPL12P15, RPS19P3, HMGN3, IMMP1L, ARHGEF38, RP11-566K19.12,
IGHVII-44-3, ZNF281, NFXL1, IKZF4, URGCP, RPL34P6, DNAI4, STX10, C16orf86, RP11-778D9.4, ZNF207, RP11-7F18.1, RPS4XP21, DIP2A, RPL10A, PNMT, THYN1, AP000857.2, ENDOV, RPL28, RP3-425C14.6, RP11-432M8.18, RP3-432I18.1, TMEM89, RYK,
RP3-477M7.5, RP11-160H12.3, LRRN4CL, AC002310.13, PJVK, SMG1P2, AIP, RPL26P31, RP11-313M3.1, RCN3, GOLIM4, IMMP2L, ABCC6P1, ZNF714, PHETA2, SSBP2, NEXMIF, PRAMEF1, FAR1, TBC1D29P, MCMDC2, POGZ, PRP4K, ANKAR, MTRNR2L12,
DDX18P1, CCDC8, OR7E129P, DSTYK, CTD-2206N4.4, NIFKP1, RP11-231P20.6, IMP3, RNF121, PLEKHH3, SETP17, NPHP3, RP11-465B22.3, FCN1, HYAL4, EID2, AC074141.1, RBM39, ZNF425, BOD1L1, PRH1-PRR4, TTLL7, GAR1, AC018892.9, PFN1P8,
ZMYND10, RPL21P106, ATP5IF1, AC011043.1, SLC25A16, KANK4, DLG1, GLUD1P3, GLB1, RP11-124L9.1, ZPLD1, HGD, LAMC3, TAF5, POLE4, RPL10P5, BMP8A, ESR2, ANKRD7, SRRM1, UBE2Q2P2, PEMT, RP3-455J7.3, SPMIP4, PTGDS,
ACOX2, ANKRD13A, RPL7, FAM185BP, RP11-51L5.2, SNX9, BX842568.4, PDSS2, ZFYVE21, NUDT16, CTLA4, RPS2P1, ARHGEF19, BMS1P8, ZMYND12, PRPF38B, ANGEL2, BCORL1, SIPA1L2, PCM1, ATP6AP1, GNPAT, ANKRD62, SPCS2P1, RP11-1109M24.7,
FBXO22, TECPR2, ZNF816, ROR2, SYNPO2L, RPS24, ZNRD2, TCF24, FBXO21, POLE3, METTL25, DNAJC5B, KCTD13, STAG3L3, FAM174B, TNFAIP8, ACOT13, PYCR1, RP11-163G10.4, HERPUD2, GTF2IP20, ZFAND2B, ADAMTS10, SCAF11, GTF2IRD2B
